Gene list: SERPINB2
Species: Homo sapiens
Database: Harmonizome dataset Pathway Commons Protein-Protein Interactions
Description: serpin peptidase inhibitor, clade B (ovalbumin), member 2.  (NCBI Entrez Gene Database, 5055)
Link: http://www.ncbi.nlm.nih.gov/gene/5055
Set type: interacting protein
Association: protein-protein associations from low-throughput or high-throughput protein-protein interaction data
Measurement: association by data aggregation

Genes (461):
PSMB5, TUBB1, SYNCRIP, TRIM21, ANXA4, YAE1, HNRNPD, SNRPD3, RPL4, CUL3, LGALS3BP, HNRNPH3, RPS8, NIF3L1, UBC, SDHA, YWHAE, PFN2, RPL14, ELAVL1, HSP90AB1, RPL7A, SQSTM1, HNRNPA3, H2BC13,
RBMXL2, FTSJ3, RPL24, KRT3, YTHDC2, RAB15, IMPDH2, KYAT3, PRPF19, ACTA2, HNRNPC, PRDX2, MYH9, MYL6, SLC25A3, RPL12, EIF5A, ARF1, PGAM2, KRT5, PPP2R2B, EEF1G, RPS17, AGO2, HSPA1L,
EEF1B2, KRT76, SUPT16H, IPO5, PHGDH, RPL19, NUDT1, TIAL1, HADHA, RPS23, RPTN, ENO2, RPL13, ACTN1, SERPINB8, KRT16, SNRPG, KHSRP, NIPSNAP1, ACTBL2, SNRPD1, RPS13, DNAJC10, PLAT, BCKDHA,
RPS24, HSPA6, RTCB, UBA52, AMPD1, RPL5, RPN1, DDOST, RPS18, NAP1L1, RBM34, RPL31, DLD, ALDH3A2, PRMT1, KRT82, G3BP1, RPS3, KRT24, HSPA7, SNRPB, SPTBN1, SNRNP70, PPP2CA, PDIA3,
SSBP1, ATP5PO, H1-10, ANXA2, KRT77, SNRPC, RPS2, DLAT, PLS3, FLG2, RPL10A, C1QBP, IRF3, EWSR1, S100A9, PCBP2, RPL8, LGMN, KRT17, NME1, ALB, RBBP4, KRT6C, DDX5, ALDOC,
ALDH2, JUP, S100A11, PKM, MCM3, RPS4X, RAB1A, FUS, S100A16, CANX, NCOA7, LGALS7B, RPL21, EFTUD2, CALR, VDAC2, KRT75, SERPINB6, NPM1, TBC1D2B, NUP88, PPP2R1A, EEF1A1, HSPE1, SRRT,
ATP5MG, EIF4A1, DSG1, DDX21, GSTP1, HSP90AA2P, TAF15, AGL, XRCC6, ANK2, AIFM1, HSPA5, RANBP6, PSMB1, RPL11, WDR45B, IGF2BP3, SERPINB13, EIF5A2, POF1B, GPC6, MATR3, ACADM, SRSF1, SNRPE,
RCC2, KARS1, FAM91A1, PRMT5, CCT2, IGKV1-5, HPRT1, NEK9, CLTC, KBTBD6, ILF3, BUB3, YWHAB, PABPC1, PWP1, SFPQ, RCBTB1, PLOD3, RBM14, KRT4, AHCY, NUCLEOLIN, KRT13, NEDD4, GART,
KRT1, KEAP1, MDH2, SERPINB4, IGHM, HSPA1B, APOBEC3B, ECH1, HNRNPK, GABARAPL1, EPPK1, PRRC2C, RPL30, TXN, GYG1, KRT14, PIP, CALML5, DDB1, RUVBL2, HNRNPR, CTPS1, F7, RPS10, TGM1,
RAB7A, GABARAPL2, PRPF39, YWHAZ, CDC5L, HSP90B1, CCT3, TCP1, HNRNPU, STBD1, PCBP1, HSPA4, GAPDH, ACOX1, PPIA, RDX, RAB33B, SDHB, SLC25A5, ATP5F1A, ANXA1, PRDX4, NXF1, DUT, PCBD1,
RPL36, NUP214, COXFA4, PKP1, NIPSNAP2, TRA2A, PDIA6, TRAP1, ATP5F1B, PSMA6, EZR, TUBA4A, RPLP0, CAT, U2SURP, EEF1A2, PLOD1, WBP2, WDR77, HNRNPH1, H2BC21, SF3B3, CCT4, TF, HNRNPUL1,
PRDX1, TOP1, CYP4Z2P, PAICS, CCT8, HNRNPL, CLTCL1, TUBA1C, RPS6, POLR2A, EXOSC9, FLNB, ATG4B, U2AF2, SEC23A, HNRNPA1, SAMHD1, ANXA7, RPL3, DDX17, NACA, CFL1, MOV10, PLEC, SRP14,
SERPINB3, RBL2, KRT9, PHB1, ATG7, TUBB4B, KRT6A, AHNAK, RPL13A, DDX1, HNRNPF, VIM, DOK1, HSPA8, DGAT2L7P, GFAP, DHX9, HSPA9, RCN2, PABPN1, PRPH, CPSF6, SNRNP200, H1-2, HSPH1,
ATP5F1C, CAPZB, RPL15, DSP, APP, TMEM160, ALYREF, RPL22, HSPD1, ENO1, IGHG2, SSB, IGF2BP1, RPL10L, MTHFD1, LDHA, H2AC4, CRKL, CDK4, CBR3, PGK1, CTSD, HNRNPM, MIF, RPLP1,
FLCN, SPTAN1, GRWD1, HSD17B10, DHX15, TIMM50, RO60, RPLP2, HNRNPA2B1, DSC2, PRKDC, HNRNPDL, PRPF8, RAB39A, PRPF38B, RSL1D1, PRDX3, ILF2, PLAU, HSP90AA1, FNIP1, LSM2, RPS19, RPL6, QPCT,
TMED10, TEX10, RPL27, PABPC4, RPL18, AGO1, S100A8, NSMAF, RPS20, DHX30, TIA1, FASN, TAGLN2, HSPB1, CYP2C8, RPS7, PRKCI, GSN, PRDX6, MYBBP1A, KRT6B, SEC24B, ACTB, RBBP6, PSMC3,
RPS16, TNRC6B, SRSF5, TFG, CLIC1, LYAR, HSD17B4, DCD, RB1, SERBP1, CIRBP, TUBB, RPS14, ATG3, LMNA, SEC24C, SFN, WDR11, EPDR1, SRSF7, SEC24A, DNAJB1, RPS9, DDX3X, CTSA,
LETM2, HACD3, DAZAP1, CAD, PTBP1, PSMB2, CSTB, NBR1, RPL23A, SSR4, HADHB, VTN, SRSF3, NUP210, HNRNPAB, TENM3, KRT2, C18orf32, FLNA, EEF2, KRT10, PFN1, CARM1, RPS5, HNRNPH2,
NUDT21, RBM39, BRIX1, H4C6, GABARAP, GTF2I, GYS1, SNRPD2, XRN2, ALDH9A1, MCM5
